# HOXC4 (homeobox C4)

Organism: Homo sapiens
Source: ChEA3 tissue library, urinary
Content: genes co-expressed with the factor in samples of this tissue

Co-expressed genes (300):
HOXA5, HOXC5, HOXC6, HOXC10, UNCX, HOXD10, CNTFR, PLPPR3, HOXD11, SIX2, ECEL1, PIANP, NR2F1, SIX5, SSBP3, ST8SIA2, BRSK1, EYA1, ARHGAP33, HOXB5, ROR2, SOBP, SMARCD3, B4GALNT4, SHISA8,
C20orf96, KCNN1, HOXD9, MAGED4B, MEOX1, PAX2, CITED1, ATAT1, MMP23B, PTOV1, COL9A2, PTMS, AUTS2, RP11-57G22.1, SAMD11, REC8, UNK, COL2A1, CDH24, ANO8, FBN3, BMPER, GPR173, HOXA4, AKAP8L,
GDNF, ATXN7L2, HOXD4, SLIT1, AC009336.19, MDK, HOXA3, PABPN1, SHD, NNAT, ATN1, COL13A1, TTC28, SHC2, MEF2B, CRTC1, C1QTNF4, FGD1, SPSB4, CCDC74B, NPAS4, FGF17, MEX3A, H1-10, ADGRL1,
BAHCC1, H2BW2, UBALD1, SMO, SRF, GABBR1, TBKBP1, EVL, ZNF362, SSBP4, PCBP4, SOX12, PCED1A, ZSCAN1, SCNN1D, MSI1, CDH20, MIB2, GNB3, RTL5, HOXA2, AL513523.1, AL513523.2, ELAVL4, BCL7A,
WASF3, JUND, DPYSL4, LYPD1, RP11-1212A22.4, NFATC4, EFS, MEIS1, MAMSTR, BOC, COL9A1, TGIF2, MATCAP1, SCX, HOXB6, NLGN2, DXO, ZNF423, COL26A1, KCNH2, TSC2, PRR36, PLEKHG2, WASHC1, C2CD4C,
TMEM100, UNC5C, CLASRP, SF1, AGER, EMILIN3, DLG4, EBF4, HEXD, LRRC4B, DMRT3, FAM171A2, IP6K2, ITGA8, BGLAP, NR2F2, RCOR2, SYNGAP1, HOXC9, HOXC8, TRABD2B, TEAD2, PRRT2, DISP3, MFAP2,
RP11-129O7.2, TSPOAP1, SLC22A17, TTC24, PCDHGC3, SEPTIN6, DTX3, ERF, PCDH15, SRRT, MAP2K7, NOVA1, OR51A3P, IZUMO4, EFNB3, KDM2B, MPPED1, MMP26, FIZ1, ANKRD13B, LMX1B, RRP7BP, FAM156B, UNC5B, CEP131,
SEMA6C, PLA2G4B, CTXN1, RFX1, NPIPP1, PHF21B, TRPM5, RHPN1, PLEKHG4B, DMPK, CHRNA7, CCT8L1P, PKDCC, MEIS2, ST6GALNAC4P1, MARCKSL1, CACHD1, CTD-2369P2.12, MTA1, CCDC154, CES5AP1, AC138969.4, FOXC2, CHRNA1, APBB3,
NPIPA1, GOLGA2P7, MAPK8IP1, B4GALNT3, TCF7L1, MXD3, ADAMTS13, FAM193B, PRR14, STOX2, NCAM1, TJAP1, CENPT, KMT5C, RBM10, GTF2IRD1, USP42, GIGYF1, INTS15, EHMT2, ADAMTS10, ZBTB46, IL11RA, SCARF2, FO538757.1,
ZNF821, MPP3, ATXN2L, DBN1, AMPH, VSTM2B, TRIM45, MMP23A, MEIS3, HOXB9, RP11-440D17.2, PI4KAP1, WT1, GDI1, RP11-524C21.1, ZNF385C, PKMP3, CNTROB, RP11-404J24.1, CACNB1, DENND5B, DYRK1B, KLHL14, BICRA, TNFRSF25,
RNF44, CROCC, PPP2R3B, TMEM178A, MACROH2A2, DCAF15, RPS27P25, NPIPA7, CDK10, RNF122, CHTF18, LUC7L3, CACNB3, YJU2B, RP13-395E19.2, LRCH4, COL11A2, RSPO1, OR51A7, FBXO10, GLI1, PI4KAP2, IKZF4, LUC7L, SMARCA4,
CH17-5A7.1, BRAT1, SAMD1, CHRND, PIAS4, CHST1, ISYNA1, ATG4B, DPP10, PDCD7, MLLT1, ZNF516, LPAR2, NSUN5P2, MRPS21P7, NUP58P1, RING1, CNIH2, CBX8, HOXC11, CTD-3018O17.5, SNRNP70, DVL2, SPPL2B, AC093838.4
